GO term: [3-methyl-2-oxobutanoate dehydrogenase (lipoamide)]-phosphatase activity
Species: Bos taurus
Database: Gene Ontology annotations
Description: Catalysis of the reaction: H2O + O-phospho-L-seryl-[3-methyl-2-oxobutanoate dehydrogenase] = L-seryl-[3-methyl-2-oxobutanoate dehydrogenase] + phosphate.
Identifier: GO:0047385
Synonyms: branched-chain 2-keto acid dehydrogenase phosphatase activity; branched-chain alpha-keto acid dehydrogenase phosphatase; branched-chain oxo-acid dehydrogenase phosphatase activity
Parent terms: is a phosphoprotein phosphatase activity
Aspect: molecular function
Evidence codes: IEA electronic annotation; ISS sequence or structural similarity

Genes annotated directly (1):
- PPM1K (protein phosphatase, Mg2+/Mn2+ dependent 1K): enables, IEA; ISS
